Gene list: task
Species: Homo sapiens
Database: Harmonizome dataset GeneRIF Biological Term Annotations
Set type: biological term
Association: gene-biological term associations from literature-supported statements describing functions of genes
Measurement: association by literature curation

Genes (37):
HTR2C, PINK1, DRD2, COMT, HTR1A, SLC6A4, CNTNAP2, DTNBP1, GRIN2B, NRG1, OXTR, APOE, OXT, NR4A2, MAOA, KCNK2, KCNK9, DRD1, CRHR1, SLC6A3, BDNF, CSF3, NGF, AVP, FMR1,
APP, CHGA, PRKN, LRRK2, PSEN1, P2RX4, DRD4, DISC1, CRHR2, KCNK3, SLC6A2, CHRNA4
